Organism: Mus musculus
Source: CellMarker 2.0
Tissue: Spleen
Condition: normal

Marker genes (2):
- Bcl6 (B cell leukemia/lymphoma 6): experiment (PMID 32441253)
- Cxcr5 (C-X-C motif chemokine receptor 5): experiment (PMID 32441253)

Cell type: T follicular helper(Tfh) cell, Spleen
Cell Ontology: CL:0002038
Papers: Identification of a super-functional Tfh-like subpopulation in murine lupus by pattern perception. eLife 2020 (PMID 32441253)
